8-oxo-7,8-dihydroguanine DNA N-glycosylase activity
Rattus norvegicus, Gene Ontology annotations

Catalysis of the removal of 8-oxo-7,8-dihydroguanine bases by cleaving the N-C1' glycosidic bond between the oxidized purine and the deoxyribose sugar.

Identifier: GO:0034039
Synonyms: 8-oxoG DNA N-glycosylase activity
Parent terms: is a oxidized purine nucleobase lesion DNA N-glycosylase activity
Aspect: molecular function
Evidence codes: IBA biological aspect of ancestor; IEA electronic annotation; ISO sequence orthology

Genes annotated directly (2):
- Ogg1 (8-oxoguanine DNA glycosylase): enables, IEA; IBA; ISO
- Mutyh (mutY DNA glycosylase): enables, IBA
